Gene list: ZRANB2
Species: Homo sapiens
Database: Enrichr library BioPlex 2017
Set type: proteins that physically interact with the named protein or belong to its complex
Resource: http://bioplex.hms.harvard.edu/

Genes (19):
- LUC7L2 (LUC7 like 2, pre-mRNA splicing factor)
- PIP4K2B (phosphatidylinositol-5-phosphate 4-kinase type 2 beta)
- PLD1 (phospholipase D1)
- PIP4K2A (phosphatidylinositol-5-phosphate 4-kinase type 2 alpha)
- SYNCRIP (synaptotagmin binding cytoplasmic RNA interacting protein)
- SREK1 (splicing regulatory glutamic acid and lysine rich protein 1)
- RPL26L1 (ribosomal protein L26 like 1)
- ACTL6A (actin like 6A)
- EPB41L2 (erythrocyte membrane protein band 4.1 like 2)
- ARL6IP4 (ARF like GTPase 6 interacting protein 4)
- RSBN1L (round spermatid basic protein 1 like)
- RSBN1 (round spermatid basic protein 1)
- PIP4K2C (phosphatidylinositol-5-phosphate 4-kinase type 2 gamma)
- U2AF2 (U2 small nuclear RNA auxiliary factor 2)
- LUC7L (LUC7 like)
- NFKBIL1 (NFKB inhibitor like 1)
- SERPINB5 (serpin family B member 5)
- GTF2E2 (general transcription factor IIE subunit 2)
- TOP1 (DNA topoisomerase I)
